PD243372
Homo sapiens, Probes & Drugs

Targets (75):
- ABL1 (ABL proto-oncogene 1, non-receptor tyrosine kinase): biochemical pActivity 7.3
- AURKB (aurora kinase B): biochemical pActivity 6.9
- AXL (AXL receptor tyrosine kinase): biochemical pActivity 6.2
- BLK (BLK proto-oncogene, Src family tyrosine kinase): biochemical pActivity 6.4
- BRSK1 (BR serine/threonine kinase 1): biochemical pActivity 5.7
- CAMK2B (calcium/calmodulin dependent protein kinase II beta): biochemical pActivity 5.4
- CAMK2D (calcium/calmodulin dependent protein kinase II delta): biochemical pActivity 5.6
- CAMK2G (calcium/calmodulin dependent protein kinase II gamma): biochemical pActivity 5.5
- CDC42BPA (CDC42 binding protein kinase alpha): biochemical pActivity 5.2
- CDK1 (cyclin dependent kinase 1): biochemical pActivity 6.5
- CDK2 (cyclin dependent kinase 2): biochemical pActivity 5.9
- CDK5 (cyclin dependent kinase 5): biochemical pActivity 5.6
- CHEK1 (checkpoint kinase 1): biochemical pActivity 5.4
- CLK2 (CDC like kinase 2): biochemical pActivity 5.9
- CLK4 (CDC like kinase 4): biochemical pActivity 7.1
- CSNK1A1 (casein kinase 1 alpha 1): biochemical pActivity 5.2
- CSNK1D (casein kinase 1 delta): biochemical pActivity 5.6
- CSNK1G2 (casein kinase 1 gamma 2): biochemical pActivity 5.6
- CSNK1G3 (casein kinase 1 gamma 3): biochemical pActivity 5.4
- CSNK2A1 (casein kinase 2 alpha 1): biochemical pActivity 5.8
- DYRK1A (dual specificity tyrosine phosphorylation regulated kinase 1A): biochemical pActivity 6.7
- DYRK3 (dual specificity tyrosine phosphorylation regulated kinase 3): biochemical pActivity 5.9
- FER (FER tyrosine kinase): biochemical pActivity 6.1
- FGFR1 (fibroblast growth factor receptor 1): biochemical pActivity 5.9
- FLT1 (fms related receptor tyrosine kinase 1): biochemical pActivity 6.5
- FLT3 (fms related receptor tyrosine kinase 3): biochemical pActivity 6.5
- FLT4 (fms related receptor tyrosine kinase 4): biochemical pActivity 5.9
- FYN (FYN proto-oncogene, Src family tyrosine kinase): biochemical pActivity 6.5
- GSK3B (glycogen synthase kinase 3 beta): biochemical pActivity 5.3
- HIPK2 (homeodomain interacting protein kinase 2): biochemical pActivity 5.9
- HIPK4 (homeodomain interacting protein kinase 4): biochemical pActivity 6.2
- INSR (insulin receptor): biochemical pActivity 5.8
- IRAK1 (interleukin 1 receptor associated kinase 1): biochemical pActivity 5.2
- ITK (IL2 inducible T cell kinase): biochemical pActivity 5.9
- JAK2 (Janus kinase 2): biochemical pActivity 6.8
- JAK3 (Janus kinase 3): biochemical pActivity 6.0
- KDR (kinase insert domain receptor): biochemical pActivity 6.6
- LIMK1 (LIM domain kinase 1): biochemical pActivity 5.2
- MAP3K20 (mitogen-activated protein kinase kinase kinase 20): biochemical pActivity 6.1
- MAP4K2 (mitogen-activated protein kinase kinase kinase kinase 2): biochemical pActivity 6.9
- MAP4K4 (mitogen-activated protein kinase kinase kinase kinase 4): biochemical pActivity 6.8
- MAP4K5 (mitogen-activated protein kinase kinase kinase kinase 5): biochemical pActivity 6.1
- MAPK1 (mitogen-activated protein kinase 1): biochemical pActivity 5.3
- MAPK8 (mitogen-activated protein kinase 8): biochemical pActivity 6.1
- MAPK9 (mitogen-activated protein kinase 9): biochemical pActivity 5.8
- MARK2 (microtubule affinity regulating kinase 2): biochemical pActivity 6.7
- MARK3 (microtubule affinity regulating kinase 3): biochemical pActivity 6.3
- MELK (maternal embryonic leucine zipper kinase): biochemical pActivity 5.8
- MINK1 (misshapen like kinase 1): biochemical pActivity 6.4
- MKNK2 (MAPK interacting serine/threonine kinase 2): biochemical pActivity 6.6
- NTRK1 (neurotrophic receptor tyrosine kinase 1): biochemical pActivity 7.0
- NTRK2 (neurotrophic receptor tyrosine kinase 2): biochemical pActivity 6.3
- NTRK3 (neurotrophic receptor tyrosine kinase 3): biochemical pActivity 6.5
- PDPK1 (3-phosphoinositide dependent protein kinase 1): biochemical pActivity 5.4
- PHKG2 (phosphorylase kinase catalytic subunit gamma 2): biochemical pActivity 5.5
- PIM1 (Pim-1 proto-oncogene, serine/threonine kinase): biochemical pActivity 5.7
- PIM3 (Pim-3 proto-oncogene, serine/threonine kinase): biochemical pActivity 5.9
- PKN2 (protein kinase N2): biochemical pActivity 5.7
- PLK4 (polo like kinase 4): biochemical pActivity 6.3
- PRKD2 (protein kinase D2): biochemical pActivity 5.9
- PRKD3 (protein kinase D3): biochemical pActivity 6.2
- PRKG1 (protein kinase cGMP-dependent 1): biochemical pActivity 6.1
- RET (ret proto-oncogene): biochemical pActivity 6.3
- ROCK1 (Rho associated coiled-coil containing protein kinase 1): biochemical pActivity 6.5
- ROCK2 (Rho associated coiled-coil containing protein kinase 2): biochemical pActivity 5.6
- ROS1 (ROS proto-oncogene 1, receptor tyrosine kinase): biochemical pActivity 6.8
- RPS6KA3 (ribosomal protein S6 kinase A3): biochemical pActivity 5.8
- RPS6KB1 (ribosomal protein S6 kinase B1): biochemical pActivity 5.4
- SGK2 (serum/glucocorticoid regulated kinase 2): biochemical pActivity 5.7
- SLK (STE20 like kinase): biochemical pActivity 5.5
- SRC (SRC proto-oncogene, non-receptor tyrosine kinase): biochemical pActivity 6.0
- STK17A (serine/threonine kinase 17a): biochemical pActivity 7.5
- STK3 (serine/threonine kinase 3): biochemical pActivity 5.9
- SYK (spleen associated tyrosine kinase): biochemical pActivity 7.5
- TAOK1 (TAO kinase 1): biochemical pActivity 5.2
